# estrogen receptor-positive breast cancer

Organism: Homo sapiens
Source: DISEASES (Jensen lab), experiments channel; confidence from 1 to 5

A hormone receptor-positive breast cancer that is characterized by the presence of estrogen receptors.

Genes annotated directly: confidence 1, TIGA (9):
- NKX3-1 (NK3 homeobox 1)
- KCNH7 (potassium voltage-gated channel subfamily H member 7)
- NR2E3 (nuclear receptor subfamily 2 group E member 3)
- DNER (delta/notch like EGF repeat containing)
- PKNOX2 (PBX/knotted 1 homeobox 2)
- SLC25A37 (solute carrier family 25 member 37)
- THSD4 (thrombospondin type 1 domain containing 4)
- PID1 (phosphotyrosine interaction domain containing 1)
- FEZ1 (fasciculation and elongation protein zeta 1)

Identifier: DOID:0060075
Parent terms: is a hormone receptor-positive breast cancer
